Regulator: Pax2 (paired box 2)
Species: Mus musculus
Database: RegNetwork

Targets (602):
Areg, Lhx6, mmu-miR-675-5p, Zbtb3, S1pr1, Gm11944, Col4a2, Or9s15, mmu-miR-669k-3p, Top3a, Mir760, Rab1b, Sarnp, Agt, mmu-miR-219-1-3p, Nphp3, Steep1, Sdad1, Rexo2, Nudt3, Tial1, Strn, 2210039B01Rik, Sympk, Ryr1,
Mapk10, mmu-miR-218-5p, Hspb2, Gata3os, B3gnt8, mmu-let-7e-5p, Srp72, Pax5, Gdnf, Arhgef1, mmu-miR-24-2-5p, Pcbp2, mmu-miR-1947-3p, Rpp25, Vav1, mmu-miR-132-5p, Igfbp2, Vps26a, mmu-miR-3080-3p, Gdap10, Pjvk, Mir873b, Nfib, Rb1, Lrrc41,
mmu-miR-5625-3p, Cul3, Foxred1, Ubn2, Clk3, Phpt1, mmu-miR-124-3p, Trappc10, Cyb5b, mmu-miR-125a-3p, Nphp4, D230030E09Rik, Mir6406, mmu-miR-1b-3p, Pnma5, Hook2, Runx1t1, Ubash3b, Grin2a, mmu-miR-3080-5p, Lef1, Lrrc10, Ldb3, Scaf4, mmu-miR-669a-3p,
Ptpa, Clasp2, Nfe2l2, Cntrob, Uncx, mmu-miR-499-5p, mmu-miR-875-5p, Sec23ip, Mir218-1, Mir669g, mmu-miR-669a-5p, Ttc14, Flvcr2, Grik2, Cbarp, 0610040F04Rik, Ca3, Mpzl3, 4932441J04Rik, Mir1950, Ark2c, Apol7d, mmu-miR-191-5p, Naip5, mmu-miR-5615-5p,
Pax4, Fst, Cyb5d2, mmu-miR-760-5p, Ppp4c, Flot1, Pelo, mmu-miR-5618-3p, Mir702, Defb25, Tbxa2r, Flrt1, Dlg1, C030006K11Rik, Prrt2, Zfp653, mmu-miR-212-5p, Fzd6, Mir1904, Btaf1, Pax6os1, Nrn1l, Mir219a-1, Chd8, Nr4a3,
Srsf1, Shank3, 1700007J10Rik, Hdac3, Nampt, Galnt17, Mir1928, mmu-miR-3100-3p, Sox1, Cd248, Actc1dt, Mir5131, Mcm8, Lat, Rbbp6, Negr1, Wnt1, Cox5a, Coro6, Ssna1, Ret, Prdm8, Ralyl, Ago2, Sfrp2,
Bfsp1, mmu-miR-760-3p, mmu-miR-3083-3p, Pdzd8, mmu-miR-216a-3p, Hapln3, Gcg, Icmt, Klf10, Tektip1, Nedd4, Nectin1, 4930565N06Rik, Hbq1b, Gm15417, C1ql2, Mir697, Mir212, Pcdh19, Paxip1, mmu-let-7a-1-3p, Satb1, mmu-miR-29a-5p, Jag1, Lin52,
Pan2, Mir124a-3, Mir599, Azin2, Unc13a, Atf1, Qtrt1, Usp29, Mir28c, mmu-miR-466b-5p, Wdr46, mmu-miR-5615-3p, Pdia2, Zfp219, mmu-miR-342-3p, Dalrd3, Draxin, mmu-miR-875-3p, Slc25a34, Tle4, Atmin, mmu-miR-187-5p, Setd4, Megf8, Msx1,
Mir3100, Pkd1, Sesn1, mmu-miR-9-5p, mmu-miR-383-3p, Pan3, Erp44, Gm14204, Plekhh3, mmu-miR-669k-5p, mmu-miR-1947-5p, Wsb1, Gm10768, mmu-miR-139-3p, Rimkla, Pcdhb16, mmu-miR-23b-3p, Foxd3, Ptges3l, Slc2a9, Ccdc24, Spen, Tbx21, mmu-miR-5625-5p, Mir100hg,
mmu-let-7a-5p, Ubn1, Mir191, Gabpa, Wincr1, Samd10, 4933417D19Rik, Nfatc2, Igsf1, Mir3083, mmu-miR-218-1-3p, Slc11a2, Acadsb, Arhgap27, Olfr43, Tgfbr3l, Scx, Sema4a, Mir5125, Septin5, Agap2, Shisa3, Adcy2, Moap1, Acot6,
D930028M14Rik, mmu-miR-132-3p, L3mbtl2, mmu-miR-24-3p, Foxd2os, Pex11b, mmu-miR-467a-5p, Nhlrc1, Parva, Shld2, Pcdhb13, Mrpl57, Nr2f2, mmu-miR-346-5p, Mir3965, Ppp1r12a, Atad2, Trip12, Nfkbib, Cblif, mmu-miR-344g-3p, Mrrf, Arhgap30, En2, Olfr64,
Mir132, Tle2, Tmem171, Dgat2, Rabgap1l, Mir1946a, Arrdc4, mmu-miR-3100-5p, Fbp1, Brs3, Mir6240, Mbtps1, Mir5118, Baiap2l1, Acd, Telo2, mmu-miR-670-5p, mmu-let-7e-3p, 5730420D15Rik, mmu-miR-29b-1-5p, Pkn2, Klk6, Rplp1, Tctn1, Ntn1,
Cav1, Mir6236, Pcdhac2, Hspa1l, Skor1, BC032203, Rps19, Ttc19, mmu-miR-466e-3p, Ubl5, Nlk, Atp6v0c, Hsd17b8, D3Ertd751e, Trim37, mmu-miR-124-5p, Gjb4, Nrbp2, Wt1, 2310033P09Rik, Bnip1, Man2c1, mmu-miR-874-5p, mmu-let-7f-5p, Arvcf,
mmu-miR-27a-5p, Pym1, Dtx4, Ppp1r14a, Slc6a8, Angptl8, Hspg2, Bmpr1a, Crhr1, Ring1, Hba-a2, mmu-miR-9-3p, Taldo1, Arhgap26, Romo1, Dagla, Pax6, Pspc1, mmu-miR-130a-3p, Pdcd6ip, Gtf3c1, Btbd6, Glce, Lrit1, Inka1,
Sp5, Fzd8, Mir3962, Bmp8a, Hmgn5, Lgr4, Clk4, Ttc17, Mir125a, Shh, Muc1, mmu-miR-3107-5p, Msmo1, Ak3, Ajm1, Hectd4, Rxrb, Eif4g3, Ehd1, Rnf225, Upk2, Mis12, Fstl3, Mybpc2, Pex13,
Atp6v0c-ps2, Zbtb7b, Lpin2, mmu-miR-425-5p, Sema3a, Rpp25l, mmu-miR-130a-5p, 1700041M19Rik, Mllt11, mmu-miR-3107-3p, Cpne7, Mmp23, mmu-miR-344g-5p, Gabrb1, Actl11, Tmem41b, Mir99b, Eef1d, Bace2, Gpr27, mmu-miR-187-3p, Ebna1bp2, mmu-miR-425-3p, Snrpf, Adam10,
Tsc22d4, Cacna1b, Vipr1, Pcdhb14, Mir425, mmu-miR-29a-3p, Fam217b, Mir669j, Spaca6, Smarca1, Zfp518b, Emc6, Npbwr1, mmu-miR-499-3p, Slc5a2, Nherf2, mmu-miR-874-3p, Prrt4, mmu-miR-466b-3p, Nptx1, Nkx2-9, mmu-miR-342-5p, Wwtr1, Lrrc10b, Rhbdd1,
Tnks2, Babam2, mmu-miR-3083-5p, Tbr1, Cert1, Scaf1, Abcc8, Acot1, Gas2l2, Ralgapa1, Lhx2, Kcnt1, Capsl, Nol6, Pnldc1, Mir1196, H1f10, Hpse2, Trim9, Odad3, BC021891, Smarce1, Mir709, Gm13889, Cerox1,
mmu-miR-702-5p, Anks1, Ntrk3, mmu-miR-467a-3p, Cd2ap, mmu-miR-675-3p, Pyy, Hexim1, mmu-miR-1b-5p, Denr, Mir682, Csmd3, Eif5a, Sys1, Usp13, mmu-miR-466e-5p, Slc16a1, Dvl2, Ppp2r5a, mmu-miR-670-3p, Rdh10, Mir3971, Esrrg, mmu-miR-1199-5p, Wnt5a,
Stk32c, Cul5, Hnrnpk, Speg, mmu-miR-212-3p, Ice2, Vma22, Ttll11, Slc25a14, mmu-miR-23a-3p, Unc45b, Dolk, Catsper2, Ganab, Bcl2l11, Nrap, Fam163b, Gstt2, Gmppb, mmu-miR-29b-3p, Rarg, Tnpo2, Grcc10, Zdhhc24, Derl1,
mmu-miR-346-3p, Ankrd52, Nckipsd, Gmnc, 1110006O24Rik, Slitrk1, Pde4dip, Crtc3, Cldn4, mmu-miR-99b-3p, mmu-miR-27a-3p, Mrpl53, Mir3473b, Nck2, Lrrc24, St3gal5, Mir6241, mmu-miR-702-3p, Amfr, Rrm1, Fzd1, Bend5, Ksr2, Gal3st4, Tmem238,
Kdm2a, Rgs7, Wdr24, Tspoap1, mmu-miR-5618-5p, Slc6a5, Clstn1, mmu-miR-216a-5p, Wnt7b, Mir5101, Rtn4r, Mir675, mmu-miR-191-3p, 3110021N24Rik, Fam219a, Gsk3a, Mir9-2, Btbd17, 1700016G22Rik, Echs1, Helq, Cct8l1, Hba-a1, Tcf4, Gla,
mmu-miR-23a-5p, Tnfaip8l2, AU019823, mmu-miR-139-5p, Gabbr2, Mecom, mmu-miR-1199-3p, Nelfa, Kctd1, Mir466q, Map1a, Fbxw4, mmu-miR-27b-5p, Neurod2, Mafa, Frmd4b, mmu-miR-99b-5p, Bhlhe40, Pde10a, BC031781, mmu-miR-219-5p, Ddx17, Scrt2, mmu-miR-383-5p, Dlx6os2,
Cyp8b1, 2610028E06Rik, Eya1, Lrrc14, Rcan2, mmu-miR-27b-3p, mmu-miR-23b-5p, Aatk, Rnf128, Dusp1, Frmpd4, Rab28, Rab11fip3, Atad3a, Mirlet7e, Usf2, Lactb, Hnrnpul1, 4930593A02Rik, Usp8, Mpdz, mmu-miR-125a-5p, Tmeff1, Zfp286, mmu-let-7f-1-3p,
Bex2, Nyap2
